Organism: Mus musculus
Source: miEAA, GO Annotations indirect mature

microRNAs (12):
mmu-miR-129-1-3p mmu-miR-129-2-3p mmu-miR-129-5p mmu-miR-1896 mmu-miR-3064-5p mmu-miR-3085-3p mmu-miR-342-3p mmu-miR-433-3p mmu-miR-465a-5p mmu-miR-465b-5p mmu-miR-465c-5p mmu-miR-877-5p

microRNA set: regulation of interleukin-15 production (GO:0032658)
